Organism: Drosophila melanogaster
Source: Alliance of Genome Resources disease annotations
Evidence codes: IEA electronic annotation

Associated genes (10):
- Ace (Acetylcholine esterase): implicated via orthology, IEA based on ACHE (Hsa)
- CG10226 (uncharacterized protein): implicated via orthology, IEA based on ABCB1 (Hsa)
- CG4757 (uncharacterized protein): implicated via orthology, IEA based on ACHE (Hsa)
- Est-P (Esterase P): implicated via orthology, IEA based on ACHE (Hsa)
- Jhedup (Juvenile hormone esterase duplication): implicated via orthology, IEA based on ACHE (Hsa)
- mAChR-A (muscarinic Acetylcholine Receptor, A-type): implicated via orthology, IEA based on CHRM5 (Hsa)
- Mdr49 (Multi drug resistance 49): implicated via orthology, IEA based on ABCB1 (Hsa)
- Mdr50 (Multi drug resistance 50): implicated via orthology, IEA based on ABCB1 (Hsa)
- Mdr65 (Multi drug resistance 65): implicated via orthology, IEA based on ABCB1 (Hsa)
- vn (vein): implicated via orthology, IEA based on NRG1 (Hsa)

Disease: cannabis dependence
A drug dependence that involves the continued use of cannabis despite problems related to use of the substance.
Identifier: DOID:1849
Synonyms: marijuana dependence
Parent terms: is a hallucinogen dependence
